Gene set: hsa-miR-4767
Species: Homo sapiens
Database: Harmonizome dataset TargetScan Predicted Nonconserved microRNA Targets
Link: http://www.targetscan.org/cgi-bin/targetscan/vert_70/targetscan.cgi?mirg=hsa-miR-4767
Set type: microRNA
Association: target gene-microRNA associations predicted using nonconserved miRNA seed sequences
Measurement: association by computational motif search

Genes (128):
MCF2L2, SLC38A12, RBFOX3, KNDC1, ARHGAP27, FNDC9, EPN3, SLC8A2, FEV, PANX2, A4GALT, PRICKLE4, MLLT1, DDX39A, SCARA3, GRIN2D, SMTN, LY9, HR, GJD3, DUSP8, C8orf33, NAA60, MNX1, CACTIN,
WBP2, KREMEN1, HOXB8, RFX2, SCRT2, NTNG2, HSPB6, GPR156, ELL, HOXB6, AP1M1, SFTPB, MIDEAS, RAI1, OSCAR, KCNMA1, NRARP, SRP54, GALNT2, CDC37, RING1, KCNK5, MTHFSD, GRPEL2, INHBB,
TAOK2, SOX4, ZNF19, KCNF1, STAT5B, ZFP41, ZBTB22, MYO1F, MELTF, ARHGEF17, MGMT, AFMID, JAG2, CIROZ, ADCY5, AGRN, ZBTB3, ABCB9, MUC1, DTX2, TMEM212, NFIX, DPEP1, ADRA1D, ABCA3,
SIRT5, VWA3B, DGCR6, THEM6, BARHL1, CALML5, PAPPA2, ATP5MG, CTCF, SPTB, IRF8, NUDT19, C19orf12, ODR4, KLHL25, CD3G, MTRNR2L1, COMMD1, ZBTB45, DGKD, C1orf174, CTSD, FAAP20, RAPH1, STXBP1,
RPS6KA2, BAGE, OTX1, CEACAM19, GPR153, PRAM1, FMNL1, DMRTA2, AKNA, KIAA1210, ZNF577, KRT32, MEFV, RALGAPA2, EGFR, TNN, SFR1, SOX6, MAFK, SAP30L, NKX2-5, BICRA, CHRNA7, TERF2, CNN2,
ATAD3C, KYAT1, TOR4A
